# U2-type catalytic step 1 spliceosome

Organism: Schizosaccharomyces pombe
Source: Gene Ontology annotations
Aspect: cellular component
Evidence codes: IBA biological aspect of ancestor; IC inferred by curator; IEA electronic annotation

A spliceosomal complex that is formed by the displacement of the U1 and U4 snRNPs from the precatalytic spliceosome; the U2, U5 and U6 snRNPs remain associated with the mRNA. This complex, sometimes called the activated spliceosome, is the catalytically active form of the spliceosome, and includes many proteins in addition to those found in the U2, and U5 and U6 snRNPs.

Genes annotated directly (5):
- prp19 (E3 ubiquitin-protein ligase PRP19): part of, IBA
- cwf16 (splicing factor): part of, IBA; IEA
- cwf2 (active spliceosome conformation promoter Cwf2): part of, IBA
- cdc28 (ATP-dependent RNA helicase Cdc28): part of, IC; IEA
- cwf5 (Prp19 complex subunit, RNA-binding Cwf5): part of, IBA

Identifier: GO:0071006
Synonyms: major catalytic step 1 spliceosome; U2-type activated spliceosome
Parent terms: is a U2-type spliceosomal complex; is a catalytic step 1 spliceosome
